# Peritoneal macrophage, Undefined

Organism: Mus musculus
Source: CellMarker 2.0
Tissue: Undefined
Condition: normal

Marker genes (5):
- Itgam (integrin alpha M): experiment (PMID 32561560)
- Cx3cr1 (C-X3-C motif chemokine receptor 1): experiment (PMID 32561560)
- MHCII: experiment (PMID 32561560)
- Retnla (resistin like alpha): reported as RELMa; experiment (PMID 32561560)
- Icam2 (intercellular adhesion molecule 2): reported as CD102; experiment (PMID 32561560)

Cell Ontology: CL:0000581
Papers: Rate of replenishment and microenvironment contribute to the sexually dimorphic phenotype and function of peritoneal macrophages. Science immunology 2020 (PMID 32561560)
